GO term: somatostatin receptor activity
Species: Homo sapiens
Database: Gene Ontology annotations
Description: Combining with somatostatin to initiate a change in cell activity. Somatostatin is a peptide hormone that regulates the endocrine system by signaling via G protein-coupled somatostatin receptors. Somatostatin has two active forms produced by proteolytic cleavage: a 14 amino acid peptide (SST-14) and a 28 amino acid peptide (SST-28).
Identifier: GO:0004994
Synonyms: GHIH receptor activity; growth hormone-inhibiting hormone receptor activity; somatotrophin release inhibiting factor receptor activity; SRIF receptor activity; SST receptor activity
Parent terms: is a neuropeptide receptor activity
Aspect: molecular function
Evidence codes: IBA biological aspect of ancestor; IDA direct assay; IEA electronic annotation; TAS traceable author statement

Genes annotated directly (5):
- SSTR1 (somatostatin receptor 1): enables, IDA PMID:1346068; TAS PMID:8405411; IEA; IBA
- SSTR2 (somatostatin receptor 2): enables, TAS PMID:7914078; IEA; IBA
- SSTR3 (somatostatin receptor 3): enables, TAS PMID:8405411; IEA
- SSTR4 (somatostatin receptor 4): enables, TAS PMID:9892014; IEA; IBA
- SSTR5 (somatostatin receptor 5): enables, TAS PMID:9892014; IEA; IBA
